Organism: Homo sapiens
Source: ChEA3 tissue library, retina
Content: genes co-expressed with the factor in samples of this tissue

Co-expressed genes (300):
EVA1B TWIST1 BDNF HIC1 IKBKGP1 C17orf67 BAG2 REXO2 TMEM165 MAFK COL12A1 PROCR HSPB1 HOXA3 IER5 FOXL1 AC093616.4 PHLDA3 HHEX IKBIP CCDC71L TPBG TNIP2 BLID PELO
FADD STARD13 CD99 ACSL4 QSOX1 ACTL10 ARPC1B LPAR1 TRIP6 CTU1 TNFRSF12A IRAK1 PDF YDJC PRDX6 VAMP5 SMS CAPN15 MRPS34 PEAR1 TUBB6 PARVA IL7R CTD-2666L21.2 CARD11
CPED1 PLEKHH3 HOXA2 PPP4C CCDC137 FRMD6 TSSK6 ZBTB45P1 MYDGF GTPBP6 CTTN PLOD3 DKK1 IER5L TWIST2 EVA1A LIME1 TWSG1 CTD-2228K2.1 ALYREF INO80E YY2 CPOX CLMP RASSF7
CCM2 CEBPB AP1S1 PPP1R14B FDXR GPR176 DAPK3 CKAP4 PLEKHF1 S100A3 FBXL8 AC091492.2 SPINDOC PVR WNK4 TOR1A RNASEH1 PNPLA2 NAA50 ABCC4 H2AX RP11-404P21.9 TK1 ARHGEF1 RAB43
DYNLT4 CDKN2A SMIM10 GPC1 ABHD16B SLC2A4RG RALBP1 HTR7P1 GBP3 FAS BCL7C IFRD2 TPD52L2 MAP7D3 NIBAN2 CLCF1 CTB-75G16.1 MRPL4 HOXB6 TXNRD1 CAMK1 STAT6 SLX1A EIF2AK4 NKX2-8
TMEM43 PLIN3 SNRPB ARFGAP1 RP4-614O4.11 LZTS2 RP11-196G11.1 RP11-5A19.5 POLR2L KRT8P9 CITED2 ISG15 NKX2-1 CD151 RPS27L ELMO3 FRG1EP ERGIC1 SRPX2 CTC-281F24.5 KMT5AP1 RPL36P2 PLEKHN1 SUCLG2 CLIC4
MPG KRT8 NAT1 SHMT2 MRM1 CASP1 GLIPR2 EFHD2 ELL2 FCRLB RHBDF1 STBD1 SYDE1 REEP4 PFN1P1 CATSPER1 ITPKA DSEL ARID5B SYPL1 CD59 SRPX IL15RA TELO2 GNG10
PWP2 DECR2 IGFBP6 GSDME PPP1R35 IL12A FST AVEN BAX SELENOH AL021546.6 ADAM9 NTMT1 NUBP2 HES7 TXN AJUBA RND3 MRPL17 FAM120A DDX54 RASL11A CDC37 F3 PALM2AKAP2
RPL13P12 MID1IP1 SNAI2 PKD1P1 JPH2 ZNF668 LGALS1 GRK6 NOP16 ACOT9 CAVIN2 TEX101 MAPK9 PPAN CBR1 KDELR3 CDH13 TREH RGS10 WBP1LP2 STK17A CDK2AP1 ARPC5L PRRX2 RP4-583P15.15
KRT18P27 RP11-178L8.4 RHOC SLC10A3 HPS6 CHIC2 RPS2P7 MAP2K3 TAGLN2 UBE2S RPL13AP20 WNT5A GPX1P1 SSTR1 KCTD9 CDK7 PHLDA2 DTYMK SDCBP2 PTGDR2 CDKN1A ADAT3 KRT8P22 RP11-887P2.3 COL5A2
ECM1 VMP1 STING1 KCTD5 TNFRSF11B AC004967.7 TRADD MSN FLNA ARRDC2 AC139143.2 CD9 GADD45GIP1 KB-1683C8.1 BANF1P3 CHPF2 ZDHHC7 IKBKG TREX2 IKBKE PPIAL4F RP11-465N4.2 GSTO1 RECQL TRIM5
AC037459.4 TMEM200B KRT18P10 GLRX2 ILK FAM114A1 NDUFAF8 UBL4A KITLG RP11-29H23.5 TEDC1 MBNL1 PDLIM1 TICAM2 RPL13P CAPN2 LAMA4 CCNQ MSANTD3 RCC1L FOXF1 HOXC6 ANTXR2 RECK CISD3

Transcription factor: FOXF2 (forkhead box F2)
